# Tympanic border cell, Cochlea

Organism: Mus musculus
Source: CellMarker 2.0
Tissue: Cochlea
Condition: normal

Marker genes (2):
- BrdU: experiment (PMID 23119055)
- Mki67 (antigen identified by monoclonal antibody Ki 67): reported as Ki67; experiment (PMID 23119055)

Cell Ontology: CL:0002168
Papers: Identification of tympanic border cells as slow-cycling cells in the cochlea. PloS one 2012 (PMID 23119055)
